G57776ZU
Homo sapiens, Harmonizome dataset GlyGen Glycosylated Proteins

Link: https://glygen.org/glycan/G57776ZU
Set type: glycan
Association: protein-ligand (chemical) associations curated from protein association studies
Measurement: association by literature curation

Genes (16):
- ACE2 (angiotensin converting enzyme 2)
- APOB (apolipoprotein B)
- APOD (apolipoprotein D)
- APOH (apolipoprotein H)
- C3 (complement C3)
- CLIP1 (CAP-Gly domain containing linker protein 1)
- F5 (coagulation factor V)
- FLT1 (fms related receptor tyrosine kinase 1)
- GOLGA4 (golgin A4)
- IGDCC4 (immunoglobulin superfamily DCC subclass member 4)
- IGHG1 (immunoglobulin heavy constant gamma 1 (G1m marker))
- IGHM (immunoglobulin heavy constant mu)
- LTBP1 (latent transforming growth factor beta binding protein 1)
- NAGLU (N-acetyl-alpha-glucosaminidase)
- PON1 (paraoxonase 1)
- ST13P5 (ST13, Hsp70 interacting protein pseudogene 5)
